C syndrome
Rattus norvegicus, Rat Genome Database disease ontology annotations

A syndrome characterized by trigonocephaly, psychomotor retardation, hypotonia, variable cardiac defects, redundant skin, and dysmorphic facial features that has material basis in heterozygous mutation in the CD96 gene on chromosome 3q13.1-q13.2.

Identifier: DOID:0111581
Synonyms: Opitz C trigonocephaly; Opitz trigonocephaly C syndrome; Opitz trigonocephaly syndrome; OTCS; trigonocephaly C syndrome; trigonocephaly syndrome
Parent terms: is a autosomal dominant disease; is a intellectual disability; is a syndrome; is a craniosynostosis; is a skin disease; is a Facies; is a Psychomotor Disorders
Evidence codes: ISO sequence orthology

Genes annotated directly (1):
- Cd96 (CD96 molecule): ISO from OMIM; ISO from ClinVar PMID:16199547
